GO term: Ski complex
Species: Rattus norvegicus
Database: Gene Ontology annotations
Description: A protein complex that regulates RNA degradation by the exosome complex. In Saccharomyces the complex has a heterotetrameric stoichiometry consisting of one copy each of Ski2p and Ski3 and two copies of Ski8p.
Identifier: GO:0055087
Parent terms: is a protein-containing complex; part of cytoplasm
Aspect: cellular component
Evidence codes: IBA biological aspect of ancestor; IEA electronic annotation; ISO sequence orthology; ISS sequence or structural similarity

Genes annotated directly (3):
- Skic3 (SKI3 subunit of superkiller complex): part of, IEA; IBA; ISO
- Skic8 (SKI8 subunit of superkiller complex): part of, ISS; ISO
- Skic2 (SKI2 subunit of superkiller complex): part of, ISO
